Organism: Danio rerio
Source: Gene Ontology annotations
Aspect: biological process
Evidence codes: IGI genetic interaction; IMP mutant phenotype

Genes annotated directly (5):
- scn1lab (sodium channel, voltage-gated, type I like, alpha b): acts upstream of or within, IMP PMID:28812061
- ints1 (integrator complex subunit 1): acts upstream of or within, IMP PMID:39189071
- opn4.1 (opsin 4.1): acts upstream of or within, IGI with opn4xb PMID:35233929; IMP PMID:35233929
- nr1d1 (nuclear receptor subfamily 1, group d, member 1): acts upstream of or within, IMP PMID:27171500
- opn4xb (opsin 4xb): acts upstream of or within, IGI with opn4.1 PMID:35233929; IMP PMID:35233929

GO term: regulation of locomotor rhythm
Any process that modulates the frequency, rate or extent of locomotor rhythm.
Identifier: GO:1904059
Parent terms: is a regulation of circadian rhythm; is a regulation of behavior
Regulates: regulates locomotor rhythm
